Organism: Homo sapiens
Source: Harmonizome dataset Pathway Commons Protein-Protein Interactions
Set type: interacting protein
Association: protein-protein associations from low-throughput or high-throughput protein-protein interaction data
Measurement: association by data aggregation

Genes (34):
ARFIP1, CTNNA1, EIF4B, FAF1, FBL, GFPT1, H4C6, HIRIP3, HNRNPA1, HNRNPK, HSPH1, IDE, LIG1, NARS1, OSBP, PABPN1, PLOD2, PPARD, RASSF2, RO60, RPS2, SAMHD1, SCN5A, SEC23A, STAT1,
TP53, UBC, USP11, VCL, VCP, VHL, XPO7, XRCC5, YAP1

Gene set: PRMT3
protein arginine methyltransferase 3. This gene belongs to the protein arginine methyltransferase (PRMT) family. The encoded enzyme catalyzes the methylation of guanidino nitrogens of arginyl residues of proteins. The enzyme acts on 40S ribosomal protein S2 (rpS2), which is its major in-vivo substrate, and is involved in the proper maturation of the 80S ribosome. Alternative splicing results in multiple transcript variants. [provided by RefSeq, Aug 2013] (NCBI Entrez Gene Database, 10196)
Link: http://www.ncbi.nlm.nih.gov/gene/10196
